Organism: Caenorhabditis elegans
Source: WormBase phenotype annotations

Genes whose perturbation gives this phenotype (1):
- unc-30 (Homeobox domain-containing protein;Homeobox protein unc-30): (allele) WBPaper00061439

Further genes annotated to more specific terms (11):
bus-5, srf-2, bus-17, bus-6, acs-3, bus-1, bus-10, bus-2, bus-15, bus-8B, bus-4

Phenotype: pathogen adherence decreased
Pathogens exhibit decreased adherence to the surface of host animals.
Identifier: WBPhenotype:0002461
Parent terms: is a pathogen adherence variant
Child terms with annotated genes: pathogen adherence defect (11)
